Organism: Mus musculus
Source: MSigDB 2026.2.Mm, Mammalian Phenotype Ontology

Members (5):
Gabrd, Gabre, Oprk1, Oprm1, Unc79

Gene list: MP_IMPAIRED_BEHAVIORAL_RESPONSE_TO_ANESTHETIC
decrease or delay in the behavioral changes that follow exposure to a given amount of an anesthetizing agent
Exact source: MP:0009778
